GO term: glucose-6-phosphate transport
Species: Homo sapiens
Database: Gene Ontology annotations
Description: The directed movement of glucose-6-phosphate into, out of or within a cell, or between cells, by means of some agent such as a transporter or pore. Glucose-6-phosphate is a monophosphorylated derivative of glucose with the phosphate group attached to C-6.
Identifier: GO:0015760
Parent terms: is a hexose phosphate transport
Aspect: biological process
Evidence codes: IBA biological aspect of ancestor; IDA direct assay; IMP mutant phenotype; NAS non-traceable author statement; TAS traceable author statement

Genes annotated directly (4):
- SLC17A3 (solute carrier family 17 member 3): involved in, TAS PMID:15505377
- SLC37A1 (solute carrier family 37 member 1): involved in, IDA PMID:21949678; TAS; IBA
- SLC37A2 (solute carrier family 37 member 2): involved in, IDA PMID:21949678; TAS; IBA
- SLC37A4 (solute carrier family 37 member 4): involved in, IMP PMID:10026167; IDA PMID:11140953; IMP PMID:12560945; IDA PMID:21949678; 3 more

Shown not to apply (1):
- SLC37A3 (solute carrier family 37 member 3): involved in, IDA PMID:21949678
